GO term: phenol-containing compound metabolic process
Species: Candida albicans SC5314
Database: Gene Ontology annotations
Description: The chemical reactions and pathways involving a phenol, any compound containing one or more hydroxyl groups directly attached to an aromatic carbon ring.
Identifier: GO:0018958
Synonyms: carbolic acid metabolic process; carbolic acid metabolism; hydroxybenzene metabolic process; hydroxybenzene metabolism; phenol-containing compound metabolism
Parent terms: is a metabolic process
Child terms with annotated genes: melanin metabolic process (1); catechol-containing compound metabolic process (2); phenol-containing compound catabolic process (1); ferulate metabolic process (1)
Aspect: biological process
Evidence codes: IMP mutant phenotype

Genes annotated directly (1):
- ZCF25 (Zcf25p): acts upstream of or within, IMP PMID:41060011

Further genes annotated to more specific terms (4):
- CAALFM_C207250CA (uncharacterized protein)
- CAALFM_C603620CA (putative phenylacrylic acid decarboxylase)
- HQD2
- TPK1 (cAMP-dependent protein kinase catalytic subunit TPK1)
